Organism: Homo sapiens
Source: Harmonizome dataset HPA Tissue Gene Expression Profiles (part 1 of 2)
Set type: tissue
Association: gene-tissue associations by differential expression of gene across tissues
Measurement: gene expression by RNA-seq

High expression (2747):
B3GAT2 CALM3 TRAPPC6B SEC61A2 SLC17A7 TEX29 SYT3 NKAIN2 NLGN3 KCNA2 GDI1 SLITRK2 RTN1 HPCA MOBP TRIM9 MOG GPR62 KLC1 YWHAH YWHAG SMIM13 SMIM17 AMH DCTN1
ABCB9 SERPINI1 GDAP1 SNCB FAM219A ZDHHC22 KCNN1 MAPK1 MAPK9 CLDND1 TTC9B KIF3C KIF3A TMEFF1 WDR7 CREG2 MBP SLAIN1 ARPP19 KCNF1 POLR3A BRWD1 WDR47 RIMS3 CNKSR2
OTUD7A DLL3 SV2A SV2B ARNT2 KIAA1549L SYN1 RFX4 APC NIM1K LRRC4C LRRC4B ATP6V0A1 PCDHGB1 UNC79 KIAA0513 ACBD7 RNFT2 CHN1 PMP2 TTYH2 ERMN CYP46A1 KCNC1 CMTM5
SPRN CSPG5 AKAP11 SCN3A SCN3B AMER2 MGAT5B PAQR6 NR2E1 SLITRK1 SHTN1 PAFAH1B1 GSK3A TAFA1 PRKAR1B FRMPD4 INPP5F KCNK12 GPR17 LANCL1 APLP1 FOXG1 VWC2L CACNG8 CACNG7
NRGN CLASP2 PGM2L1 PSD2 FXYD7 GRM3 PSRC1 BTBD17 CNTN2 ENC1 GAREM2 GAD1 ABCA2 SCN8A TPPP SCAI MAP2K4 FBXL18 NRXN2 NRXN1 CPLX1 NPTX1 SLC39A12 GRIN2B ERC2
STOML1 NAPG NAPB PLP1 SHISA7 C12orf76 PCDH9 BSN C11orf87 ANKRD34A GPR26 FSD1 MIR9-1HG OLFM1 NSMF RAB3A OLIG2 GFAP TBR1 PHF24 KCNJ9 CORT GPR137C FAM131A FAM131B
VSTM2B PDZD4 SOX11 RTN3 ENOPH1 SEZ6 MADD LRRTM4 LRRTM2 SCN2A PPP3R1 RASL10A DNM1 CAMKV GPR75 PLPPR4 DNAJC6 DPF1 C1orf216 TMEM59L NCAN PCDHGA10 FAM168A PPP2R5B IL1RAPL1
SYNJ1 APC2 TRIM67 ARF3 CLIP2 MTMR9 MTMR7 STXBP1 CDK5 NSF BRSK1 BTBD8 SLC9A6 C1QL3 OPCML ADGRB2 TUBB2A TUBB2B DISP3 FAM217B FGFBP3 PACSIN1 PCDHGC5 SYT11 ATP6V1G2
GPM6A GPM6B BAALC NCDN GPR37L1 SRPK2 KIF5A TRIM37 SLC1A2 STX1A STX1B BCAN HEY1 CNP KCNQ3 ZIC2 AK5 PI4KA TMOD2 MEGF10 MOAP1 CERS1 WBP2 ENHO LINC02693
SFXN5 STK32C ANKS1B SLCO1C1 NPTXR CAMKK2 FEZ1 SIRPA SLC1A3 TMEM132E-DT MAP3K10 TOLLIP PREPL CHD5 DLGAP3 MAST1 TECTA EVI5L SGTB PCDHGC4 GPR45 ATP1B2 SYP LINGO1 KLC2
AP3B2 STMN3 RPS6KL1 MYT1L CABP1 MAP2 TTLL7 TMEM151A LRRC7 TRIM23 HIPK4 PTPN5 DLG4 C4orf50 B4GALNT1 CDH8 KIRREL3 RAB6B MDGA2 MT3 KLHL2 CDK5R1 CADM4 HS3ST2 MLLT11
ASIC1 PHLPP1 SLC4A1AP PNMA3 TAFA2 GABBR1 CNIH2 ENO2 GRIA1 R3HDM1 GRIN3A PPEF1 CDK5R2 CRB1 VXN DAGLA WASF1 B3GNT1 HSF2BP ADCY1 GAD2 SNPH RAP2A SOX8 LHFPL3
CEND1 TSC22D4 VAMP2 FAM181B DLEU7 TNR ZCCHC17 MAGEE1 JPH3 JAKMIP2 AMER3 PNMA2 SNAP25 CADM2 DLGAP1 PRKCG SCRN1 GABRB2 SLC35F1 XKR4 YJEFN3 RASGEF1C NYAP1 GNG3 IGIP
C1QTNF4 MYO5A AGAP3 SLC22A17 RAP1GDS1 MSANTD1 SLC2A13 CNTNAP4 ST8SIA3 NOS1AP ALDOC AASDHPPT XKR7 PJA2 ATP8A2 CA11 FAM171B TMEM151B PPP3CA ZNF821 SCRT1 BEND6 NALCN GRM2 CDIP1
TMEM132D MAP1A MTURN LCTL ELAVL2 CRMP1 PEX5L TSPAN7 NECAB1 CX3CR1 SLC30A3 PCDHGA1 ATAT1 OLIG1 NDFIP1 LNPK KCNA6 FBXO41 ADGRB3 CACNA1E P2RY12 NAP1L2 PRNP MAPK8IP1 APBA2
SNAP91 NALF1 DIRAS2 EPS15 RGR NACAD MPP2 CELSR3 RUNDC3A LMBRD2 ELFN2 UCHL1 ATP9A GPRIN1 CLEC2L ACTR3B RHO CELF4 CHL1 SPTBN4 CDH10 SLC12A5 CHRNB2 PLEKHB1 ADGRB1
GMFB KHDRBS3 RUFY2 SEZ6L GABRA2 CDKL5 PLPPR5 KCNV1 KIF1A ABHD8 GRIK3 EGR4 BHLHE22 ISLR2 CTNND2 FBLL1 BRINP1 COL20A1 KIF5C NDRG3 ADGRL1 RAB6A PNMA5 KCTD16 GABRD
B3GAT1 APBB1 SLC4A10 TMEM132B DPYSL5 CPNE9 LLGL1 CLSTN1 DCLK2 SYNGR3 RPH3A ALK MTSS2 GPR61 SEC14L5 GABRA1 LY6H RFTN2 SHC4 DSCAM AMPH GRIN2A GDAP1L1 SAMD8 TULP4
ATP6V1C1 DOC2A C1orf94 NCAM2 ABCG4 CHST1 ARHGEF9 SHANK1 MAP1LC3A GABBR2 HAPLN2 SEMA4F ELAVL3 TBC1D12 ARHGAP22 TCEAL5 ADGRL3 EPHX4 SERP2 GPR179 MAPK8IP2 PPFIA2 PRKACB HEPN1 OPRL1
DPYSL2 GNB1 GABRG1 AGAP2 GPRC5B FAM241B MAGI2 SLIT1 GIT1 ARL8A PCDHA7 ATL1 SLC25A22 ZMAT3 SAMD14 TSPYL4 RGS4 TMEM130 PIANP TRIM46 SULT4A1 KCNH1 RBSN HPCAL4 DDX25
GABRA5 MEGF8 LMTK3 CPNE6 KLHL25 SLC8A2 GPR158 NAP1L5 EFR3B NUDT3 GNAO1 EFNB3 SRRM4 DCLK1 HHIPL1 ANKRD24 SMIM18 MAST3 CLVS1 NRG3 MTCL3 CELF5 SLC6A17 ATP13A2 STMN4
ADORA1 GPR52 CTNNA2 LINC03124 GPR37 NIPA1 RIPPLY2 GPR85 RAB41 TPH2 HS3ST4 SCAMP5 NAP1L3 DBX2 FAM234B ZNF365 PTPRZ1 LANCL2 ST18 CASKIN1 FAIM2 RNF175 TSPYL1 PHACTR3 HTR2A
PURG NANOS3 ACTL6B TCEAL6 CLTC KCNH7 PCDHGC3 GPR162 DNAH17 AP1S1 GAP43 SMIM43 ZIC4 CLSTN3 TUBB4A LINC00632 RCOR2 PNMA1 SSTR2 CPT1C HTR6 ICAM5 PCDHA1 TTBK2 MAP2K1
NRSN2 ASIC4 PCDH8 MAP6D1 TTBK1 CRTC1 PSD3 PCDHA9 FAM120C DYNC1I1 SPTAN1 PITHD1 SH3GL2 RHBDL3 SPAST PPP2R2B SYT1 YPEL1 DCX PROKR2 SLC45A1 CLIP3 MAP7D2 GJC2 RTN4R
TUBG2 TBCB AAK1 SHC3 YWHAH-AS1 GRIA4 CBLN2 SH3GL3 APBA1 STMN1 RPRD1A GPRASP3 GOLGA7 DGKB SLC24A2 UNC13C GDF1 RUFY3 DPP8 ROBO2 MAPT SCG3 DAAM2 FAM107A RGS7BP
COLGALT2 KCTD17 IGLON5 PEA15 MAPRE3 FJX1 FAM216A WSB2 ATP6V1B2 LHFPL4 ABR TMEM144 CIT ANKRD34C KIFAP3 CALHM1 NFASC RAB11FIP4 GLRA3 HSD11B1L PCLO LHX2 SLC1A4 DDHD2 PRMT8
NRSN1 SRSF12 EPHB1 C1QL1 CCDC92 LIX1 ADAM22 MAP1B CTXN1 ABI2 NKIRAS1 PCDHGB6 MLC1 DLG2 ARHGAP21 MAGED4 PDZD9 TMEM145 TTYH1 FAM171A2 SLC7A14 RAB40B JAKMIP1 PTPRA GDPD1
NOVA2 SPRYD3 GUCA1A DNAH10OS IGSF8 BEX5 SORCS3 TMEM74 WASF3 RASGEF1A RGS20 GALNT9 KCNA1 REEP2 ATXN7L3 WDR17 SYNJ2 SYT5 DEAF1 DRP2 SLC6A15 CDH20 SERINC1 DNAJC18 NACC2
HCN1 LRRC8B AKAP5 NMNAT2 EPHA5 PRR18 MICU3 CBARP PCDHA5 MPPED1 EXOC5 ZFR2 GAS7 AP2B1 PAAF1 GABRA3 ACRV1 CSRNP2 TAGLN3 GPR12 FAM169A KIAA0319 GABRB3 PCDHA6 NOVA1
DIPK1C ANO3 MAPK8IP3 NRIP3 GRIN1 FOXRED2 RNF220 IQSEC3 CNR1 RGS7 TMEM169 NEFM CDR1 NKAIN4 CBX6 GPR3 SIK3 BAALC-AS2 CACNB4 PACC1 NUDT11 BBS7 KCND2 ZNF470 COL11A2
AP3M2 PAK1 AGPAT5 MAGEE2 SRCIN1 PNMA8B KCNH3 VPS41 HABP4 LRRC4 ASTN1 FAM133A GALNT13 ATP6V1H SLC4A8 MYO16 KBTBD6 LMTK2 CCDC184 LINC03122 LUZP2 KLHL32 CADM3 CLCN4 OMG
GLRB VPS50 VGF CDH7 CSMD3 TMEM132A DNM3 SNX32 NRN1 SLC7A11 FAT3 VAX2 GABRB1 GPR173 GPR19 SNN PPM1E PLD3 CPE SANBR BDNF FREM3 EPOP TTL OR3A2
ASIC3 CDH18 PCMT1 ZBTB8B KIDINS220 ATCAY SCOC ADO SCN2B KCNJ10 SLC35F3 PIP5K1C PIGX KCTD6 HEPACAM GABRG2 AGAP1 UNC5A ATP6V0E2 ELAVL4 ILDR2 PCDHGA7 OR2L13 DOCK3 HDAC11
CRIPT POU3F4 NEXMIF PAQR4 TMEM240 KCNS2 FAM199X RETREG2 PURB LRRC3B DSCAML1 ROM1 CA10 HCN2 PJA1 ADAM11 WNT10B PAFAH1B2 NRCAM TECPR2 GRIK4 SNX27 C9orf50 PCDHAC2 AMZ1
INSYN2A PCDH11Y FBXO44 ADCYAP1R1 KRTAP5-7 SYT4 TTC33 DNAJB2 PAK3 SLC25A41 FAM171A1 OLFM3 MANEAL HDGFL3 MAGEA12 THRA MCHR1 KCTD4 RAB3C TP53TG5 DRD1 PTPN11 KLHL35 KLRC2 FABP7
YWHAE DNM1L ZFP1 TCP11L1 AP4S1 G3BP2 BEX1 LSM14B TNKS STAC2 ZC3H12B CAMK2N2 AQP4 MAGED4B FZD3 RABEP1 EPHA4 ACSL6 NOL4 TLCD3B GRIA3 SACS BRINP2 SYT16 PCDHA8
RLBP1 KCNH5 ANLN UNC80 NLGN1 CLCN6 IQSEC2 LRRC55 PTPRN PCDH19 S100B ARHGEF7 LYRM7 GRIA2 NUAK1 KCNH8 POLR3F GRM4 KCNH4 CCP110 TMEM178A KCNIP1 KCNN3 PPP2R2C NTM
ARPP21 VAMP4 CALM1 LMTK1 PLCB1 CNTN1 BRMS1L TMEM121B HS3ST5 CAMKK1 DNAJC5 CACNA1A CERCAM SYN3 PRDM12 KCNMB4 USP11 LRRN1 ZBTB18 FNDC9 LGI1 GALNTL6 RNF112 CABYR WDR37
VSNL1 IGSF21 DUSP8 SYT17 KCNQ2 OXR1 RND2 TIAM2 MYRIP GRM1 CAMSAP2 MYH15 BLTP3B MAG MED12L ANKRD13B FAM168B KCNS1 SEMA6B SMIM8 TAFA5 MAPRE2 ATOH7 B4GALNT4 CNTNAP2
SCD5 ATP6V1A VARS2 SYNPR PPP4R4 GRIK5 WIPF2 NPAS3 GRK4 RIMS1 INA TBC1D10B JAKMIP3 UBE2QL1 CALY LRFN2 RXFP1 KCNJ4 PODXL2 JPH4 FAM163B NKAIN3 PCDHA4 HSPH1 DRAXIN
FMNL2 DPYSL4 OTUD6B GRIK2 PCYT1B ZNF711 NPTX2 NTRK2 C2CD4C NLGN2 RAB39B UBE2O AHCYL1 TMPRSS5 DCUN1D1 CHADL GPR83 TERF2IP ZNF48 LGI3 LSAMP SNCA LRFN1 TMTC4 ZNF536
HRK HPRT1 ATP2B2 ACTR6 FBXL16 KRT222 ADAM23 SEMA5B SLC24A4 NWD2 SPAG9 CNRIP1 ACSBG1 NETO1 LDLRAD4 NBEA PNMA6B SLC6A7 DLGAP2 GUCY1B1 TUBGCP4 SYNGAP1 ADGRA1 MYT1 YWHAB
NKRF PIP4K2B PRR19 ATP1A3 C3orf49 PRRT1 SOCS7 PANX2 IP6K1 GPC5 SYT6 TGFBR3L AMN1 FDX2 FBXW11 CORO2B CNDP1 UBQLN2 CDK17 PDXP CAMK2A ATP2B1 BTBD10 NKX2-2 KLHL26
CALM2 PCBP4 HES6 LRRC8A PCDHA10 ASPHD1 PTPRT DISP2 SECISBP2L LRRTM3 CCDC88A ARL6IP1 ZNF382 C3orf80 PRRT3 CTXN2 AJM1 BSCL2 CNTNAP1 ZNF534 FLRT1 SMOC1 ZFR NRXN3 ZSCAN1
NDRG4 QKI SRR TNRC6C SCRG1 TM2D3 FAM81A PHYHIP CHST10 PFN2 SPIRE1 HIPK2 DYNC1LI2 DYNLL2 FMN2 SLC8A3 GNAT1 CDH22 LINC03042 ANKRD30BL KLHL11 CAMK2B DNER TMEM196 IBSP
PSD FSD1L LIG4 ANKRD26 CLVS2 ELMOD1 PCDHA11 CNNM1 POMK L1CAM SLC6A1 CEP15 LINC01561 MCF2L2 WSCD1 RIMKLA KCNK4 SYNGR1 STOX2 CSRNP3 PLPPR1 AMIGO1 PHACTR1 EPN2 ASCL1
SLC25A44 CGREF1 ADARB2 COG1 EID2B RNF182 USP46 STUM KHDC1 ARK2C GNAZ SLC9B2 GNG2 RHBDD2 PHYHIPL ANO8 PAK5 DMTN STMN2 MYEF2 MMP17 LRP1B TSLIG3B DBNDD2 THRB
GPR137 TCEAL7 CDC50A PTPRD YPEL4 AP2A1 MMP16 FBXO45 CAMK1D KCNIP4 C12orf43 CACNA1G MVB12B AJAP1 RNF208 PXYLP1 PPP1R9A NTRK3 RAB33A FSTL5 C21orf140 POLR2F BEX2 AGBL4 PCDHGA9
PRKCE PPP1R3F NTN3 PRRG3 RAPGEF4 SOX2 FRMD5 RUSC2 RNF157 CACNA1B TNK2 SHISA9 ADCY8 ELMO2 PCDH10 ARHGAP35 SLC1A6 DACH2 NCAM1 ZNF428 LMO3 CD99L2 RTN4RL1 BMERB1 PCDHGA4
KCTD8 C10orf90 PNMA6A TMEM198 NCS1 NACC1 TADA1 PHAX GPR75-ASB3 FOXD4L4 PDE6D EHD3 KIFBP MCF2L TTC3 CCDC136 LPAR1 KCNB1 DNAJB14 IMPG1 KBTBD11 RGS6 NLGN4X KCNJ6 MLF2
CPLX2 TCEAL2 SPACDR PRKCA CELF3 PABPC1L2A PNMA8A GRIN2D GLRA2 IQSEC1 RNF187 USP22 MARCKS PATE2 SMOX GRID2 VPS9D1 SCN1A RTL6 CAMK2G ANKFY1 PABPC1L2B ANKRD46 C10orf88 RAD51AP2
MAGEH1 IL17D FAM78B SH2D5 SLC25A18 FAM135B GTF2H5 NAA30 PSIP1 SCAMP1 USP5 MEGF11 TFPT CLDN11 RAB6C HSPA12A USP32 HES5 KLRC3 BTRC TRAM1L1 MSANTD4 EFR3A ZDHHC9 PCDHB10
GRID1 ZNF483 DHX33 ZDHHC21 SV2C NODAL BEAN1 PCDHB2 C18orf32 KIAA0930 MAP4K4 SRGAP3 PRRT2 LMO4 TBC1D28 ABHD17B RELL2 BAG4 VBP1 NNAT SPRED2 CARNS1 RIMBP2 RTN4RL2 CEP97
GSPT2 C2CD2L FBXO2 MKRN3 FAM222A RHBDL1 SLC6A11 KIAA1755 SVOP DPP10 DDN LRRN2 PSTK GNG7 NCALD KCNIP3 ATP2B3 SCG5 TMEM179 DZIP3 TVP23A TSR2 RBFOX1 CACNG4 IQCJ-SCHIP1
PFKP PRAF2 PGBD5 POLR3H ICA1L DMRTC1B PLXNB3 ZNF25 PIN1 PCSK1 TSPAN5 CADPS LSM11 DOCK4 FRS3 PPME1 UBE2V2 BASP1 GGT7 CALN1 NELL1 VMA21 MRFAP1 PRKCZ KSR2
CDK2AP1 RGS12 ZNF8 NLRP1 MUM1 KIAA0408 QDPR KCNK9 FAM181A KIF21A MAP1S FGF1 DRD5 REEP1 C14orf132 FUT9 KNDC1 TPBGL LRFN5 BEGAIN SLC44A1 GHRHR GRM7 ZER1 ASPNAT
EID2 SYT12 MAP3K9 HSPA13 CAMK2N1 SMIM29 SERINC3 LRRTM1 CAMK1G CCSAP ZNF804A EEPD1 LOH12CR2 CNIH3 SEZ6L2 HOMER1 SYT2 PRELID3A TUBB3 PTK2 LHPP PCDH20 POU6F1 FGF13 DIP2B
HS6ST3 GPR27 CSMD1 LAMP5 OPRK1 PCDHB17P GABRQ TMEM63C CKAP5 MIGA1 CXXC4 CDK14 SPOCK3 AARS1 INSYN1 UCN L3MBTL1 LZTS3 DLX2 KCNT1 P2RX7 ARHGDIG IGSF11 BRSK2 GRIPAP1
B4GALT6 BEX4 NECAB2 KCNB2 FXYD6 LRIG1 RGS8 DIRAS1 FAM184B HMGCLL1 CRB2 EXTL1 PRR7 CARMIL3 NUFIP1 OR13J1 PCDHA13 PAX6 ZFYVE16 MAGEC3 POU3F3 ETV5 OPHN1 DMRTC1 AGPAT4
SLC35A5 ZFP69B TNIK ZNF233 PTN CCDC85A TBC1D24 SPATA2 OLFM2 SCRN3 KCNQ5 USP49 SNTG1 ARL3 ATP6V0C NAV1 PPFIA3 PCDHGA11 RPE65 SPRED3 SNORC SOBP FRRS1L CSMD2 TMEFF2
PARP2 EDIL3 KIF2A SLC18B1 ITGB8 FAXC CHRM5 THOP1 RIMS4 CXXC5 RTBDN CTTNBP2 OSBPL6 TNFSF18 RASGRF1 FYRD1 PON2 GDF11 ASTN2 CINP SYT7 KCTD13 SGIP1 CELF6 PCNX2
CCK ROBO1 PCDHGA3 RALYL UBXN2B RAB22A NLK SHD GPR21 STX6 PCDHGB2 TMEM178B OSTN GABARAPL1 TNPO2 PRRG1 SERF1A MAP10 ATP1A2 SCHIP1 CDRT15P3 SERF1B FAM161B RB1CC1 ETNPPL
NUDCD3 SRRM3 ARHGEF4 GOLGA7B RNF141 CDH4 TRIM2 SYT9 SPHKAP ERICH3 NYAP2 TOMM20 NECAP1 PRRC2B TUBA1A PALM2AKAP2 ANKIB1 GARIN5A RGS17 CDC42BPB RANBP3L PPFIA4 SLITRK4 ADD2 GABRA4
DYNC1I2 GPKOW OPN4 SLCO1A2 GNAQ UBQLN1 PCDH15 DTNA DMRTA2 SLC39A10 ACOT7 PPM1L SMKR1 PRKCB FRMPD2 TMEM121 ENTREP2 CLEC16A TYRO3 CHCHD6 STARD6 DCC TREM2 FKBP8 VPS26B
SNRPN RASGRF2 VPS53 NMB ATP6V1E1 AP2M1 GALNT17 PLPP4 KYAT1 LRFN3 INKA2 TMEM242 ARHGAP33 ARL10 FGF14 NPBWR1 RORB MZT1 HSBP1 PCDHB6 SYNDIG1 METRN SPTBN2 FOXD4L6 PPP1R17
ITPKA HSFY2 PCP4L1 MYO10 GSG1L NELL2 SORT1 KCNE5 IRGQ CATSPERQ GATD1 AGTPBP1 CEP170 KIF1B SPIN2A TAOK1 FN3KRP IGFL4 CAMSAP1 KCNK1 FNDC7 DYNC1H1 MARK4 R3HDM2 OGFRL1
NGEF AKTIP FOXK1 PARD6A FTO FIG4 SPOCK1 NTNG2 NEGR1 OR7D2 PPP3CB GPR22 TMIE CHIC1 DGKG DLX1 INPP4A NAV3 NIPAL3 ROGDI SIRT2 H3C14 TP53BP2 NHLH1 METTL6
SGSM1 GUF1 SLC24A5 MGAT4C PTPRS CBX5 TMEM170B CALB1 KLHDC3 NDST3 ADAMTS20 TMCC2 SOX3 SLC7A10 ZMAT4 REEP5 IPO13 MMD CABP7 FBXL19 DPP6 LHFPL1 ATRNL1 ULK2 OSBPL1A
CACNB1 CASTOR2 CAMK2D LRP4 MAP6 HECW1 SLITRK5 RFPL2 ADAM21 ST6GAL2 HSP90AA1 TTLL1 GRIK1 H3C15 ABCA3 CPNE7 CFAP263 IBA57-DT CAND1 NXPH3 TTLL11 GATAD2B ETV1 MEGF9 PCDH11X
KCTD2 SALL2 DKK3 SCAF1 NCOA1 C2orf69 CAMTA2 PMS2 CDKN2D ASPHD2 MBLAC2 HCRTR2 PCDHB15 RLIM BACE1 LARP6 TTC7B ARL8B EAF1 TF RS1 PTER CPNE4 KIF6 SOX10
CDK19 MRTFB LINC02872 MARK1 UBE2M TACR3 MTCH1 C1orf52 MGAT3 STON2 CBLN4 ZNF713 AP2A2 STOX1 RIMS2 NF1 CDK18 INSYN2B ARHGAP36 CX3CL1 SGCZ MAFG ASIC2 VPS13D EMX1
SYCE1 NCKIPSD ADCYAP1 FOXD4L5 CHST6 SLC25A48 VSX1 NF2 CYFIP2 ELK1 UBE2W SLC25A14 RNF24 ST8SIA5 ANKRD6 ZFHX2 ANOS1 HDHD2 YWHAQ LHX6 LAGE3 MAPK11 C1orf122 MC4R TMEM132E
PGBD1 ATP6AP1 TMEM268 GPR150 PALM TNNI3K SBK1 CPEB1 BIN1 DGKI KIF3B MAPK4 TUSC2 MEF2C TEX2 KIFC2 KCNC3 SEH1L NADK2 RHEB TAC3 HSPBP1 LZTS1 NGRN GABARAPL2
C16orf96 SLC48A1 LYRM9 ZIC1 SLC7A5 ARHGAP39 MRO FNTB CDKL3 VSTM2L DCTN4 PDP1 RAB39A GAN LCNL1 PPM1H FBXW12 TENM2 PDE1B RAB15 SLC25A33 TMEM81 KBTBD7 LRRC24 GET1
PGAP1 NOG VPS4A FBXW7 HACE1 AQP6 ZNF99 TDRKH CYRIA AKAP6 CPEB3 SDC3 HOOK3 DNAJC5G PGAP4 DTD1 PTPRN2 DIPK1A ENKUR ACTR1A MSI1 PPP2CA LRSAM1 KPTN ACAP3
TMEM94 SYS1-DBNDD2 PIN4 SLC26A8 CAMK4 TAC1 CHRM1 KHDRBS2 SPRED1 ITIH2 PELI3 STAM SKOR1 CCDC106 LYPD1 IFITM10 RAPGEF5 STRIP2 WNT3 BBS2 RFX3 PLEKHM3 PRDM8 GPRASP1 VAT1L
GALNT15 ZFHX4 FARSA SUMO3 FOXO6 RBFOX3 CACNA1I TUB ADGRV1 VSTM2A ELAPOR2 NCKAP1 ADRA1B FRMPD3 LRP8 KCNC4 CELSR2 ELOVL4 PDE1C HMGCR ADAD2 PIP4K2A B3GNT4 KLHL42 NPAS1
LRRC73 BEST1 SPIN3 CRACDL RCN2 PRTFDC1 MAP9 BTBD3 UBR7 MGRN1 MRAP2 GLDN USP35 SYT14 NAT14 LIMK1 STXBP5L PLPPR3 PI4K2A ZDHHC17 TBKBP1 FKBP1B TCEA2 SH3TC2 FAM184A
ZNF708 PDE2A ZDBF2 SHISA6 FAM167A GPRASP2 NUDT10 HMGCS1 NKAIN1 LRTM2 GFOD1 HAP1 C1QL4 TMC3 NPAS4 GLT1D1 PCDH17 SSX2IP MED19 SIAH3 BRF1 PIAS2 ZNF286A DBNDD1 BTBD9
C10orf105 ZNF488 MOSMO RANGAP1 MORN4 LIN28B KCNG2 TTYH3 MEIS3 CDKL2 GPATCH11 FAM124A GRM8 PGP KALRN SBF1 SLC25A46 NUMBL DENND5A BEST3 NPY2R KBTBD3 ASNS TRPV5 CA14
HCN4 FSCN1 CCKBR EFHB PACS2 SLC38A7 SPARCL1 ARC IGDCC3 TRIO CACNB2 ZNF138 OXCT1 GATB NCEH1 ANK2 ZMAT2 MMP24 RAB3IP FAM182B ZNF667 ZHX3 SORCS1 TARS3 HCRTR1
ZCCHC18 ADCY2 APP ARHGAP32 PPM1B UBL3 PCYOX1L NPY NAGPA MMD2 AIFM3 GPR176 OSBP2 PPP5D1P ADAM29 ATP8A1 NGB SMARCC2 SGSM2 PCDHGA2 CIMIP5 LPAR4 CRHR1 SLC9A5 PRPH2
GNRHR B3GALT1 SENP2 CNTFR ARHGAP19-SLIT1 FEZ2 RGMA LETM2 KCNJ3 DSEL TMEM184B THAP10 EYA1 GCK FADS1 PRCD OR2H2 RPP38-DT PTPN4 MFF HECTD4 TMEM229A KCNG3 TIMP4 STXBP5
REPS2 DBN1 SLC39A3 GSK3B SRARP LRRN3 BRINP3 B3GALT2 FUBP3 MBOAT7 CATSPERZ SLITRK3 KCND3 ZFYVE9 CHRNA4 NREP IGSF9B RGS11 NXPH2 LRP2BP ST8SIA2 ATXN7L3B PCSK1N DNAJC27 KHDC3L
MFSD6 PCDHGA12 FYN PPP1R9B ALDH5A1 ZNF793 SARAF PLXNA4 TIGD3 TM6SF1 BORCS8 BCL2L2 RNF11 PUF60 FAM43B FKTN UPP2 ARL6 SYNGR4 CNGB1 CRH SCD PAQR3 STRC TLN2
TMEM200C FAM187A BRAF BCR PTCHD1 SPRYD7 CRKL ABAT C3orf70 EXD2 FAM218A UMODL1-AS1 TXNDC16 PTDSS2 PRPS1L1 CCDC112 SMARCA4 PCDHGA5 RAC3 CUX2 SLC35B4 HNRNPH2 KIF21B TP53TG3B OCIAD1
KCNA4 BBLN CHD7 FAN1 ASXL3 AGT ZACN PTPRR ELMO1 CRPPA ZFP28 MAPK10 KAT2B RAB11FIP3 UBE4A SS18L1 PAK6 SERTM1 NTNG1 ATP6V1D SLU7 SLC35E4 GPR155 ANKRD13C MYPOP
CYP26A1 TRPC3 KCNAB2 GJD2 PSAT1 CHML ZNF114 UGT8 SHROOM2 TBC1D25 SLC35G2 TYMSOS CNTN3 MAMLD1 TMEM35A ANKRD40 SLC25A23 PDZD7 TCFL5 USP54 RRH SNHG28 SNX10 FAM13C ITM2C
RND1 GNG4 LRRD1 CAMK1 ARHGAP44 AURKC TCERG1L SCG2 CRTAC1 PCDHB14 ARFGEF3 LYPD5 TBC1D14 NUCKS1 BCL7A SYBU ACAT2 HACD3 CHST8 DGCR2 RPGRIP1L CEP68 NEFH HIVEP2 SHISAL1
VN1R1 PCDHGB3 RNF215 RNF20 TRPM3 TEF SLC5A11 DROSHA TBPL1 NPM2 ACSL3 RASGRP1 WSCD2 CBX8 SPEF1 DPY19L1 TRO FBXL2 CRYM SLC7A1 FAM131C TMEM65 DSTYK FOXD4L3 SUSD5
RTL8C FGF12 ANKRD45 LRRC63 RCAN2 TERF1 DCTN6 MFAP3L C5orf47 APLNR ELOVL2 SLC10A4 SCN1B EPHB6 RUNDC3B DOK6 TUBGCP5 ZNF280B LIN7B HRH3 DTNB GARIN1B TRIM47 TBC1D32 ATP2C1
TMEM233 DACT3 CDH12 EFNA3 CACYBP TTLL9 DDAH1 WDR24 RTN2 ECE2 PACRGL PREX2 DYNLT2B GPR63 DENND6B TLL2 KATNB1 IGFBPL1 CD200 GLUD2 TRIM59 CHRNA2 ZYG11B C15orf61 CASD1
TEX22 FRA10AC1 ADAP1 RAP1GAP2 HAGHL CMIP CLSTN2 GALNT16 WDR49 MTPN PKP4 CHRM4 CLU SMARCD3 KIAA0232 MEX3A BAIAP3 CKB COA5 TECTB HAPLN4 KLF16 PLEKHH1 SPATA31G1 SYNDIG1L
KCNIP2 PHKG1 BAP1 SATB1 CFAP210 NICOL1 AGGF1 THY1 TUBA8 RABIF NEIL2 RGS9 TPRG1L ZNF583 TAOK3 KIAA1549 ABHD12B FBXL20 COL9A3 ACP7 ATP6V0D1 GNAI1 LRFN4 RTL1 PNCK
ASPA ADAM20 LRRC27 SATB2 LRRC53 IGSF1 ADORA3 UBR3 PTPDC1 SOX21 TRIM36 CBX1 MRPS17 SPATA22 ITPK1 GPSM1 BMPR2 UBL4B RPRML RASSF2 CNOT4 OPN1SW ZNF454 SUGP2 CPEB2
SC5D MACIR PGAM4 CCNA1 DDA1 DENND11 ADGRG1 TADA2A SAPCD2 COL9A2 RAB5A GLUD1 TDRD9 HINT3 C22orf46P SELENOT SHISA4 COL11A1 CDC42EP4 RYR2 TMEM8B USP33 MAP1LC3B2 MYCBP2 KDM4D
ZNF519 SREBF2 SIRT3 CAPRIN2 CITED1 BEX3 C16orf46 ZNF540 ZNF157 GALR1 KIAA0087 ASPDH MCF2 P4HTM DNAH9 MBLAC1 RFPL1 SLC15A2 OTUB1 MATR3 EEF1A2 PLEKHB2 EFCAB10 TOGARAM1 NME9

Gene list: brain
1: The portion of the vertebrate central nervous system that constitutes the organ of thought and neural coordination, includes all the higher nervous centers receiving stimuli from the sense organs and interpreting and correlating them to formulate the motor impulses, is made up of neurons and supporting and nutritive structures, is enclosed within the skull, and is continuous with the spinal cord through the foramen magnum. Also named encephalon. 2: A nervous center in invertebrates comparable in position and function to the vertebrate brain. (BRENDA Tissue and Enzyme Source Ontology, BTO_0000142)
